Organism: Arabidopsis thaliana
Source: Gene Ontology annotations
Aspect: biological process
Evidence codes: IMP mutant phenotype

Genes annotated directly (1):
- RNR1 (ribonucleotide reductase 1): acts upstream of or within, IMP PMID:17346262

Further genes annotated to more specific terms (1):
- ZEU1 (P-loop containing nucleoside triphosphate hydrolases superfamily protein)

GO term: deoxyribonucleoside triphosphate biosynthetic process
The chemical reactions and pathways resulting in the formation of a deoxyribonucleoside triphosphate, a compound consisting of a nucleobase linked to a deoxyribose sugar esterified with triphosphate on the sugar.
Identifier: GO:0009202
Synonyms: deoxyribonucleoside triphosphate anabolism; deoxyribonucleoside triphosphate biosynthesis; deoxyribonucleoside triphosphate formation; deoxyribonucleoside triphosphate synthesis
Parent terms: is a deoxyribonucleoside triphosphate metabolic process; is a 2'-deoxyribonucleotide biosynthetic process
Child terms with annotated genes: dTTP biosynthetic process (1)
